PDLIM1 (PDZ and LIM domain 1)
Homo sapiens, RegNetwork

Targets (10):
- ACTN1 (actinin alpha 1)
- ACTN2 (actinin alpha 2)
- ACTN4 (actinin alpha 4)
- AGK (acylglycerol kinase)
- GFAP (glial fibrillary acidic protein)
- PGS1 (phosphatidylglycerophosphate synthase 1)
- PITX2 (paired like homeodomain 2)
- RLIM (ring finger protein, LIM domain interacting)
- STK35 (serine/threonine kinase 35)
- VIM (vimentin)
